Jackson-Weiss syndrome
Homo sapiens, Orphanet rare diseases and associated genes

Jackson-Weiss syndrome (JWS) is a rare genetic disorder characterized by foot malformations (tarsal and metatarsal fusions; short, broad, medially deviated great toes) and in some patients craniosynostosis with facial anomalies. Hands are normal in affected patients.

Identifier: ORPHA:1540
Parent terms: is a Syndromic craniosynostosis

Associated genes (1):
- FGFR2 (fibroblast growth factor receptor 2): disease-causing germline mutation(s), PMID:20301628 PMID:21438135
